# GO0005663 dna replication factor c complex

Organism: Mus musculus
Source: miEAA, miRWalk GO mature

microRNAs (1):
mmu-miR-136-5p
